# Atlantoaxial instability

Organism: Homo sapiens
Source: DisGeNET, all sources
Class: Disease or Syndrome

Score 0.1 to 0.3 (3):
GATA1, DDR2, DYM

Score below 0.1, mostly text-mined (4):
- PCYT1A (phosphate cytidylyltransferase 1A, choline)
- SRC (SRC proto-oncogene, non-receptor tyrosine kinase)
- FKBP14 (FKBP prolyl isomerase 14)
- CERNA3 (competing endogenous lncRNA 3 for miR-645)

UMLS: C0410653
